Organism: Homo sapiens
Source: Harmonizome dataset Pathway Commons Protein-Protein Interactions
Set type: interacting protein
Association: protein-protein associations from low-throughput or high-throughput protein-protein interaction data
Measurement: association by data aggregation

Genes (240):
PFKP, PDCD6, UNC45A, EHD1, BZW2, MYH11, GLMN, VSNL1, ECPAS, ATP6V1B2, KIF5B, CSE1L, MVB12A, PAICS, CAPZB, RCC2, KPNB1, COG2, HMGB1, SEC23A, PPP2R1A, CUL3, RAB10, COG7, ACTB,
DTYMK, MAPK8, MYH14, ANPEP, COG3, NAP1L1, MYO6, EZR, OSBP, DRG1, AP3S1, COPA, PLEK2, COPS7B, SERPINB1, COG6, PRDX1, MAPK3, TPT1, RAN, PIP4K2C, MYO1E, CFL1, RAB5B, CYFIP1,
RAC2, ESYT1, TRIM28, SGTA, SEPTIN9, IQGAP2, EGFR, NCKAP1, SERBP1, CLTA, COPB2, BPNT1, FNTB, WDR11, FIG4, DSTN, SPTAN1, UBE2O, RSU1, TNPO1, COG8, IPO5, NRF1, PLS1, MYL6B,
CBS, STARD10, COPZ1, FANCD2, COPS5, COG4, TP53I3, HUWE1, NEDD4, LASP1, FANCI, SERPINB6, XPO1, IPO4, EPB41L2, COPS6, XPOT, CAPZA1, MYL6, COPB1, CCDC22, LGALS4, UBQLN1, CLTC, MYO1F,
RAB5C, SNX2, PLA2G4A, CAPZA2, ARFGEF2, PCBP1, AP1B1, ANXA11, SEPTIN7, GAPDH, PRPS2, COPS2, COPS3, VAC14, UBA1, ARCN1, ANXA7, PYGB, DNAAF5, PPIB, TMPO, NPM1, COPG1, STAT3, XPO5,
ARF1, TALDO1, PDXK, VPS35, FUBP1, PLCD3, BAG6, NADSYN1, DYNC1H1, CES2, CAND1, CUL2, ZW10, BZW1, PCNA, AIMP1, RAB11A, ACACA, PRKDC, PKM, SUPT16H, SPTBN1, SRP72, MYO1C, OXSR1,
SRP68, FLNC, PHGDH, COASY, GNE, GPA33, ELMO1, SEPTIN2, ACTA2, PTER, CLTCL1, MX1, ANXA2, STRN3, ACTN1, TPM3, LTN1, COPS7A, PFKM, SMG1, RAB11B, RACK1, KNTC1, CAPG, ARHGAP1,
OLA1, LAP3, MYL12B, IQGAP3, PRKCA, DCTN2, RAC1, ACSL4, ATP6V1H, PPIA, TTC39B, MROH1, TLN1, C11orf58, CUL4A, MYO1B, TAGLN2, FASN, COG5, SRP14, PDIA3, ILF3, MSN, SUMO1, KLC4,
MINPP1, TKFC, ST13P4, CD9, GDI1, DNM2, ENO1, STAT1, AGR2, ALYREF, BABAM2, FLNB, ARRB1, ACSS2, MAP7, PLIN3, SET, UBC, COPS8, COPS4, G6PD, NTPCR, ARHGDIB, RAB7A, IQGAP1,
EXOC4, PFKFB2, UBXN1, LDHA, SCP2, EFHD2, COPG2, ASAH1, ACTG1, PFKL, FLNA, XPO7, GPN1, MYH9, CASP3

Set: COG1
component of oligomeric golgi complex 1. The protein encoded by this gene is one of eight proteins (Cog1-8) which form a Golgi-localized complex (COG) required for normal Golgi morphology and function. It is thought that this protein is required for steps in the normal medial and trans Golgi-associated processing of glycoconjugates and plays a role in the organization of the Golgi-localized complex. [provided by RefSeq, Jul 2008] (NCBI Entrez Gene Database, 9382)
Link: http://www.ncbi.nlm.nih.gov/gene/9382
